Transcription factor: KMT2B (lysine methyltransferase 2B)
Species: Homo sapiens
Database: ChEA3 tissue library, liver
Content: genes co-expressed with the factor in samples of this tissue

Co-expressed genes (300):
PPY2P, RP11-425D10.1, AMELY, OBSCN, IMPDH1P6, FES, RP13-279N23.2, PPY, CLTCL1, FAM222A, LKAAEAR1, KPNA7, DKKL1, PGBD5, CSPG4P3Y, SCRIB, CTD-2318O12.1, GPAA1, PHB1P11, IGHVII-78-1, TMEM179, SLC27A3, MAU2, LRRC26, PLA2G6,
RTN4R, RP11-514P8.6, RP11-131M6.3, CBY3, PARP10, CLDN3, MYH14, SLC49A3, DCST2, RAB11FIP4, PTF1A, ZBTB7B, CNTFR, CPSF1, RP11-74K11.1, CRACR2B, CBX8, NPBWR2, DHX34, ASLP1, ZNF687, OPLAH, TSNARE1, HSPB1, LRP5,
UBL4B, ZDHHC8, KCNG2, NRBP2, PUF60, IGHV3-79, SCRT1, LMF2, BORCS8, WDR97, CRTC1, ABCD1, IGHMBP2, MARK4, GRAMD1A, RP11-383J24.2, FBXL6, AC079753.4, CLDN15, RP11-498M14.2, MESP2, MROH1, ALG12, RP11-216M21.1, WHRN,
ZFP41, HDAC10, UPF1, ASB16, ARHGAP33, RP11-296L22.7, TJAP1, SLC16A8, FBXW12, OR1F1, GNAT1, GRINA, BICRA, MAPK8IP2, PGGHG, AMIGO3, KB-1572G7.5, TPPP, KRT18P62, RP3-340B19.5, LRP3, HMGB1P17, HSF1, RP11-460E7.8, DRD4,
CSPG5, KIF21B, TBC1D24, TONSL, ZNF696, PRODH, PPP6R2, CORO1B, RP11-22B23.2, SLC9A3, ZBTB42, AC010141.4, SSX7, BSN, SACK1H, SLC7A10, VPS28, ADCK5, ZNF335, RBM42, LTB4R2, XXBAC-B444P24.10, MBD6, TLX1, ZNF517,
AJM1, FP325331.1, SLC12A9, TUBGCP6, METTL27, AC000078.5, ZNF784, CLPTM1, MEF2D, IQSEC1, NCKIPSD, ZNF444, INTS1, GSG1L, SCLY, PPP1R37, TNRC18, SCAP, ZNF467, DHX16, LL0YNC03-29C1.1, FBF1, CCHCR1, NAPRT, FBRSL1,
ANO8, SLC45A4, TSC2, CRY2, AARS2, TMEM63B, GSDMD, C3orf22, PASK, THEM6, CGN, RTEL1, RNF213, PTPN23, BCAM, ZFTRAF1, RP11-7G12.2, ZNF316, CAPN12, MIOX, ALS2CL, ARHGEF11, TMEM201, PPARD, RP11-347C18.4,
CCDC162P, USF2, ZNF707, LZTR1, CNOT3, DENND4B, NTN3, GAK, ACTL6B, EMC10, F2, GIGYF1, BRF1, HIP1R, CYP2T3P, BRSK2, ZC3H3, ARHGAP39, ZSWIM5, ZNF142, FGF17, RANGAP1, E4F1, CEP131, IGHV5-78,
EPN1, SPATC1, MAMLD1, C1orf35, EPHX1, FBXL18, GOLGA6L5P, UBA52, IGSF8, ZNF219, YJEFN3, USP19, CLK2, RBM10, GFY, SLC19A1, AC115115.4, EN2, NOXA1, FRS3, PRAME, SH3GL1P3, TSSK6, OXCT2, TAS1R3,
CCDC71, GRIN1, UBTFL5, AC012362.3, GLI4, DUSP5P1, KMT5C, SLC38A10, APOE, MIB2, UCKL1, NAIF1, FOXP4, ARPIN, CIC, NPLOC4, SHARPIN, LMTK3, MRPS21P9, MROH6, LRP5L, CUL9, RPL7AP15, PPP1R12C, PKD1P1,
CCDC97, SYP, ABTB2, KCNC3, GOLGA6L16P, TIGD5, SAMD4B, ZNF783, RP11-1212A22.1, PTP4A3, PFKL, PHLDB3, NPW, COL18A1, CLASRP, CDC42EP4, PLEC, ALDH16A1, TLR9, SIX5, BAG6, SH3BP5L, SOX13, SRRM4, ANAPC2,
DOT1L, FAAP100, ZNF497, VTN, SHISAL2A, AP000347.2, ACP4, ARHGEF10L, ABCC10, SBF1, RP11-1007J8.1, GTPBP6, RP1-313L4.4, TTBK1, DUTP2, INTS11, PLXNB1, RECQL4, ZMIZ2, FHIP1B, WDR88, VAV2, KCNJ11, RREB1, ATN1
